# PD227535

Organism: Homo sapiens
Source: Probes & Drugs

Targets (7):
- RAB9A (RAB9A, member RAS oncogene family): biochemical pActivity 5.4
- KMT2A (lysine methyltransferase 2A): biochemical pActivity 5.05
- FFP: biochemical pActivity 4.3
- RORC (RAR related orphan receptor C): biochemical pActivity 5.6
- MEN1 (menin 1): biochemical pActivity 5.05
- ATM (ATM serine/threonine kinase): biochemical pActivity 5.4
- NPC1 (NPC intracellular cholesterol transporter 1): biochemical pActivity 5.55
